Organism: Sus scrofa
Source: Gene Ontology annotations
Aspect: molecular function
Evidence codes: IBA biological aspect of ancestor; IEA electronic annotation

Genes annotated directly (4):
- DHRS9 (dehydrogenase/reductase 9): enables, IBA; IEA
- HSD17B10 (hydroxysteroid 17-beta dehydrogenase 10): enables, IEA
- HSD17B6 (hydroxysteroid 17-beta dehydrogenase 6): enables, IEA
- RDH5 (retinol dehydrogenase 5): enables, IEA

GO term: androstan-3-alpha,17-beta-diol dehydrogenase (NAD+) activity
Catalysis of the reaction: NAD+ + androstan-3-alpha,17-beta-diol = 17-beta-hydroxyandrostan-3-one + NADH + H+.
Identifier: GO:0047044
Parent terms: is a steroid dehydrogenase activity, acting on the CH-OH group of donors, NAD or NADP as acceptor
